Organism: Bos taurus
Source: Gene Ontology annotations
Aspect: molecular function
Evidence codes: IEA electronic annotation; ISS sequence or structural similarity

Genes annotated directly (3):
- IL15RA: enables, IEA
- IL2RB: enables, IEA
- IL2RG: enables, IEA; ISS

GO term: interleukin-15 receptor activity
Combining with interleukin-15 and transmitting the signal from one side of the membrane to the other to initiate a change in cell activity.
Identifier: GO:0042010
Synonyms: IL-15 receptor activity; IL-15R
Parent terms: is a cytokine receptor activity
